P00045 Notch signaling pathway
Rattus norvegicus, miEAA, miRWalk Pathways mature

microRNAs (1):
rno-miR-34a-5p
